Organism: Mus musculus
Source: miEAA, miRTarBase mature

microRNAs (1):
mmu-miR-181a-5p

microRNA set: Mpp1
